Compound: cremastrine
Species: Homo sapiens
Database: DSigDB
Evidence: Therapeutic Target Database

Inhibitor (4):
CHRM1 CHRM3 CHRM4 CHRM5
